microRNA set: GO0008328 ionotropic glutamate receptor complex
Species: Mus musculus
Database: miEAA, miRWalk GO mature

microRNAs (10):
mmu-miR-297a-5p, mmu-miR-9-5p, mmu-miR-451a, mmu-miR-758-3p, mmu-let-7b-5p, mmu-miR-425-5p, mmu-miR-7b-5p, mmu-miR-136-5p, mmu-miR-19b-3p, mmu-miR-149-5p
